# Neural Tube cell:Germ

Organism: Homo sapiens
Source: Enrichr library CellMarker Augmented 2021
Set type: marker genes of a cell type
Resource: http://biocc.hrbmu.edu.cn/CellMarker/

Genes (14):
- B3GAT1 (beta-1,3-glucuronyltransferase 1)
- ITGA6 (integrin subunit alpha 6)
- NGFR (nerve growth factor receptor)
- CD81 (CD81 molecule)
- TLR8 (toll like receptor 8)
- FAS (Fas cell surface death receptor)
- CSPG5 (chondroitin sulfate proteoglycan 5)
- ABCG2 (ATP binding cassette subfamily G member 2 (JR blood group))
- MCAM (melanoma cell adhesion molecule)
- NELL2 (neural EGFL like 2)
- FZD9 (frizzled class receptor 9)
- CXCR4 (C-X-C motif chemokine receptor 4)
- FUT4 (fucosyltransferase 4)
- NOTCH1 (notch receptor 1)
